PMC8102200-41375 2021 1234 MOESM6 ESM.xlsx-two-step-up-down-Unnamed 0
Homo sapiens, Enrichr library Rummagene signatures

Study: PMC8102200
Set type: gene sets mined from supplementary tables of open-access papers
Resource: https://rummagene.com/

Labelled up (938):
SLC29A1, CBX3, PRELID2, MCUB, BTN1A1, PTPRF, PKM, TONSL, CCDC138, STPG1, BMAL2, TIPIN, STEAP1B, PGD, FAM107B, B3GALNT1, MGST1, FIGNL1, TUBA1B, CLGN, MSRB1, TEDC2, ITGB1BP1, ORC1, CORO1A,
FAM234B, KNOP1, AHSA1, TAF9B, MBD2, CENPQ, HK2, SNRPD1, TRIT1, THNSL1, ADK, SLC25A17, TIMM8A, SLC7A1, ACD, MMS22L, GOT2, PCNA, BDH1, BCS1L, H2AX, LOXL3, RPA3, ARHGAP19, ZDHHC11,
RFC5, IQGAP3, KIF14, GCAT, MTBP, CCDC86, CENPK, TK1, RMI2, HOMER1, TMEM106C, SUV39H1, STEAP3, ATP6V0E2, MFSD2B, PGAM5, CFL1, PERP, CENPI, CCDC136, SOCS1, SETMAR, NPDC1, CENPL, PA2G4,
WDR54, CDC20, CYB5B, FNTB, HSP90AA4P, DMXL2, WDHD1, UNG, EIF6, DDN, DSCC1, FABP5P3, HYAL3, MRPL37, LAPTM4B, PLCXD1, SLC27A2, CKAP5, BOLA3, FEN1, HPSE, SAPCD2, RALB, CDKN3, GPATCH4,
RAN, BRCA1, MNMIP1, ARL6, VSTM2L, POGLUT2, SPATA33, TP63, DTYMK, PSMG1, NUDT15, CRACD, GPI, RIMS3, TICRR, CXCL10, DHODH, ATAD3C, ERCC6L, CDK4, SNRPA, RFXAP, KIFC1, DDB2, SLC43A3,
MYORG, PAQR8, CMSS1, ARHGAP10, MCM7, YEATS4, FSD1L, SLC6A9, NPM1, CKS1B, HMMR, MOXD1, GMPS, LSM6, GSTCD, MPHOSPH6, CYP1B1, PGAM4, GARS1, TFB1M, JAKMIP1, FANCI, SPC24, RASGRP4, GLRX5,
ZNF880, RNASEH2A, ANKLE1, PKIA, CDCA8, P4HA1, HSPA8, DKC1, QPCT, SMC2, TIGIT, SUV39H2, ELOVL6, POC1A, SLC35F3, SLC7A5, TRIP13, SH2D2A, TPI1, TPX2, RAP1A, TUBB, PPFIA4, MRPL11, XYLB,
AUNIP, ADCY1, RHEBL1, PRIMPOL, EBP, NCAPH, MYB, NFE2L3, DLGAP5, TEDC1, HROB, PPP1R14B, MAP4, PHB1, AK4, CCNA1, LSM11, PCYOX1L, RUMY2, ASCC1, SLC19A1, CDK2, IPO7, TEX30, BCAS1,
IFT22, DCUN1D5, ABCB9, CNIH4, TRPM2, FABP5, INHBE, SLCO4C1, ASB2, PFAS, EIF2B2, P4HA2, MRC2, LSM4, GINS3, FAM216A, EZH2, EFNB1, MREG, CIT, HASPIN, BAG2, MYBL2, GGCT, ANXA3,
CPPED1, ATAD3A, GLO1, TIMM10, HAAO, CBX2, LYAR, CCT4, ITGA2, TACC3, CENPO, NCF2, KIF15, BYSL, GAPDH, EXOSC8, MYH9, GAR1, PDGFRA, ARHGAP11A, SLC1A5, FANCE, TRIB3, CDIN1, ETV5,
PFDN4, PDCD11, CHRNA5, THEM4, RUSC1, PGK1, NPM3, NLN, MEX3D, ENO2, PPID, SNAPC1, NEK2, TRAIP, MYL9, POLR2E, PSPH, ZWILCH, TBC1D31, BNIP3, ASNS, CENPE, POLD2, ANAPC1, RUVBL2,
PRKDC, PRIM1, CBX1, RECQL, SESN2, MIPEP, KIF11, FBXO43, CHURC1-FNTB, KIF2C, RNF183, NME1, MRPL4, PRPF19, ZYX, CHEK1, ATP8B4, SHMT2, POLR3K, RGS10, NDC80, LAT2, LDHA, IPO5, LDHB,
HSPBP1, CCT6A, NSD2, EMG1, POLQ, TRIM46, CDT1, HSPB1, ARPC4, POLE, ATXN7L1, GCLM, HNRNPAB, ANKRD13B, MTHFD1, TTC27, DIAPH3, ABCF2, MBOAT2, TFRC, CCND2, SIGLEC6, TNIK, CENPU, H2AZ1,
RAD9B, PFKP, GMNN, DNMT1, HMGCS1, CTPS1, TOX2, ANP32E, ARG2, SDHAF4, ALDOA, STK33, CTNNAL1, EIF4A3, NCAPD2, ESPL1, IARS1, TFR2, ESYT1, SOX4, POLE2, KIF23, HEBP1, STIP1, DNAAF5,
CCNB2, WRAP53, TMEM97, PRMT3, PDSS1, DNAH8, FAM81A, EIF5A2, SORBS2, UBE2C, LMNB1, SAE1, MAP1B, SNTB1, ZDHHC11B, HMOX1, GPRIN1, CCT3, FASN, RAD51C, PLK4, NCAPG2, SSRP1, DARS2, E2F7,
ATF5, TRAP1, ASF1B, RBBP9, RFLNB, LRR1, LRFN4, NOP56, DHFR, HSPH1, PACSIN2, DONSON, BIVM, SGO2, FUT7, CSE1L, PRKAR1B, NLE1, POLR3G, LDLR, PPM1G, CSTF2, TTF2, CDCA4, CACNB3,
RPS10, ENO1, GDAP1, BBS7, IMPA2, PSRC1, SPHK1, CD96, KIF5C, SEPTIN11, TFDP3, RUMY1, CCT7, LMCD1, VSIG10, WDR12, CCNF, RAB33A, BPHL, DOK1, CDCA7, ABCF2-H2BK1, ARPC1B, CFAP418, CHAF1B,
TMEM237, EMP1, ARL13B, IL2RB, CENPH, STC2, TIMELESS, MYO1E, BATF, MEST, RAD51AP1, MVD, DESI1, LRRCC1, KCNMA1, PAQR4, PAXIP1, NCAPG, GPT2, NUTF2, NCAPD3, GNGT2, TERT, PEX11A, WDR3,
MCAM, MTAP, ACTN1, ALYREF, RPGRIP1L, USP13, PRR11, LCK, PCLAF, VDAC1, SFR1, MRPS28, SYT11, WDR76, TXN, MPZ, ALKBH2, NABP2, MND1, SPACA3, SPNS3, LRP8, ATAD2, LCP2, MKI67,
MAP3K20, ATAD5, MYO1F, ST3GAL4, SPRED1, GALNT14, TNFRSF1B, SLC26A4, KIF3C, SLC25A5, TTC22, SLC12A8, SNRPG, GPR157, MFHAS1, DNA2, MRPL39, WDR4, ALOX5AP, PSAT1, VASP, CKAP2L, MDH1, SLC1A1, TTK,
KIF24, EIF4EBP1, CD33, RTN4, HSP90AB1, PRMT1, SIGMAR1, HSDL2, DGAT2, NHP2, NASP, AP1S1, SKA3, CISD1, CEP55, STRIP2, SPC25, SOCS2, MCM8, MAD2L1, PKP4, MCMBP, LONP1, GBP3, GBP2,
CCT5, ACOT4, LCP1, ARL2, SNRPGP15, CENPF, RETREG1, COPG2, DLG3, NOLC1, CDC45, BANF1, BRIP1, PSMC3IP, NUP107, CHAC1, ESD, DYNC2I2, PGAM1, ACAA2, STIL, MCM5, GRAMD2B, AURKB, DHCR24,
AK4P3, STK39, C1QBP, RFC4, NUF2, MELK, PRDX3, RFC3, EFCAB11, CHAF1A, BATF3, DTD1, LIAS, MARK1, PBK, AK2, TPRG1, AICDA, PC, CCNB1, RRP9, MRPL1, STMN1, RUMY4, GPC1,
CCDC152, FCER1G, RPF2, TM6SF1, CCND3, FAH, MVK, SPDL1, CASP6, CBS, ACAT2, JPT1, DHRS9, RCC1, CTH, PPIA, PHGDH, KATNAL1, CDCA7L, MT1X, OXCT1, FANCB, HSP90AA1, SHQ1, MIS18A,
HMGB2, POLR2H, PUS7, COQ3, RAD18, ANP32B, VLDLR, RMI1, HMGN2, TFDP1, MIX23, SMS, LSM2, GALE, EPHB1, GART, DGKH, LMNB2, PLK1, POLD1, MECR, PHF19, SCCPDH, DPP4, ZNF367,
FARSB, TUBB4B, EME1, SHROOM1, SLC2A5, CENPM, CNTLN, ORC6, DHFR2, NR2C2AP, TWF2, CENPW, TCF19, REXO5, CHTF18, TKT, PIGX, TUBA1C, ID2, PRR5L, AFMID, SLC25A10, TRMT5, CDC6, CENPS-CORT,
PCK2, ANG, KIF20A, E2F1, MACROD2, GON7, ALDH1B1, UBE2S, SF3B3, EXO1, POLA2, TTLL12, SLF1, SKA1, RCC2, CLSPN, MSC, UBE2T, THOC3, CIP2A, HBEGF, WDR62, CPOX, PINX1, MMP25,
RAD51, GRPEL2, DCLRE1B, FBXO45, RGS9, HIGD1A, FAM110A, IL21R, GPN3, PGP, BIRC5, KIF2A, RABAC1, PTCD2, RFX2, SLC7A11, FNIP2, F8, FAAP24, COQ2, MRTO4, HSPA2, SNRPE, PDCD5, APEX1,
HACD4, EBI3, CACNB1, SPAG5, BZW2, DCTPP1, ZWINT, ACOT7, MSH2, FANCC, RUVBL1, CCNE2, NDC1, AP2B1, TLCD3A, RAD54L, CAP1, GBE1, RGS6, MCM3, ESCO2, PARPBP, ATIC, CENPP, ITSN1,
GZMH, ATP12A, KIF18B, SPIRE1, BUB1B, PGRMC1, MCM10, MTHFD2, FAM229B, ITK, STEAP1, ACTG1, S100A10, NUP160, CFAP20DC, DUT, DMC1, LRP5, LIG1, CEP41, TMEM14A, THOP1, TMEM273, HPRT1, KPNB1,
VANGL1, IPO11, FAM162A, MSH6, RANBP1, NUDT8, HSPD1, AURKA, CCDC171, GINS2, POP1, SORD, CD86, ATAD3B, EEF1E1, WDR18, RIMKLA, RECQL4, TYMS, TBC1D19, PPIB, PANK1, MRPL13, FANCA, NEFH,
TPGS2, IRAK1BP1, IL4I1, AGFG2, HILPDA, BCAT1, RFC2, LRRC20, ACTB, NEIL3, DNAJC6, HSP90AB3P, IFRD2, ASL, EXO5, IER3, MCM6, MTFR2, PPP2R3B, ETV4, CDC25A, PKMYT1, HAUS4, PRPS2, SRPK1,
HELLS, CCNE1, TNFRSF8, BLM, ODF2, NOP16, AHRR, OIP5, DTL, AHCY, MAPKAPK3, SLC16A3, SVIL, L2HGDH, VIM, PFKFB4, HMGA1, TIMM21, MB21D2, RAD1, IMPDH2, CACYBP, CCL17, OSBPL6, GBP1,
SLC37A4, CENPS, SANBR, NUDC, KHDC1L, DPYSL2, SKP2, IL2RA, FSCN1, RRM1, MYO1G, BRICD5, PTGER2, AIMP2, EXOSC5, TP53, TPM4, FOXM1, XTBD1, NRM, FBXW9, DPCD, CMTM3, MCM4, RGL1,
PXMP2, CEP78, HADH, PAICS, SHMT1, CCL22, NUSAP1, ACYP1, CDCA5, CCNA2, SNRNP25, NCKIPSD, MT2A, RRM2, MORN2, CDH17, DEPDC1B, PRIM2, SOD1, COCH, PUM3, MCM2, SCML2, GINS1, PSMD1,
EBNA1BP2, KCTD12, CCR5, CEP89, ARHGEF39, NME7, GZMB, POLA1, JPT2, MTHFD1L, RAD54B, DDIT4, NOP14, HRAS, HSPE1, HTATIP2, CDC7, TMSB4X, MCU, CCDC34, E2F8, HK1, KHDC1, TMEM116, HACD3,
CENPX, CNN2, SFXN1, HNRNPA2B1, SLC2A9, PFN1, TOMM40, DHCR7, XRCC2, SQLE, HAUS1, NEDD4, VDAC3, CRYZ, ARL6IP6, STK38L, GINS4, TNFRSF11A, GPAT2, THOC5, ACOXL, POLD3, OLA1, MLLT3, DUSP6,
PPM1L, RUMY3, FKBP4, KLF5, RACGAP1, XPO1, EPB41L2, GOT1, EPDR1, KIF18A, XRCC5, HJURP, RBL1
